hsa-miR-4671-3p
Homo sapiens, Harmonizome dataset TargetScan Predicted Nonconserved microRNA Targets

Link: http://www.targetscan.org/cgi-bin/targetscan/vert_70/targetscan.cgi?mirg=hsa-miR-4671-3p
Set type: microRNA
Association: target gene-microRNA associations predicted using nonconserved miRNA seed sequences
Measurement: association by computational motif search

Genes (118):
DNAAF6, ZNF582, CCDC146, SPESP1, TRPM1, DCPH1, DIAPH3, USP9Y, TMEM92, MDFIC, APOBEC4, CT55, KIAA0319, KCNJ10, ZNF492, NTS, LY75-CD302, GDA, RABEPK, FANCA, CD302, PWWP2A, METTL4, LIG4, SLC6A4,
SNRPE, ADAM9, HNMT, KRTAP22-2, LRRK2, ACSM5, CXorf65, CMYA5, FAM81A, SERBP1, CRACD, HEATR5A, MTRFR, ZNF449, PDK1, DICER1, SHLD2, HTATIP2, LIPA, FJX1, TBC1D12, ZNF695, SLC25A21, CNPY1, CCDC34,
SLC35G1, ZNF177, DLD, ZNF559-ZNF177, FMN2, CYP4F2, IL17RD, MED7, ZBTB40, PATJ, GABRP, OGA, RASGEF1A, AJAP1, HNF4A, CACUL1, THOP1, ZNF555, MYH14, LGALSL, ZNF649, PRR13, ZFAT, IER5L, SLC25A27,
BUB3, CFHR5, RBM25, DEDD, ZNF132, KIF16B, UBA3, CDK2AP2, DAPK1, CCDC148, MMP19, CACYBP, UQCRQ, PDE4B, OSER1, PTPN1, TAC1, VSIG10, DARS1, SCN1A, MYO5A, KRTAP26-1, VSTM4, DEPP1, ALDH3A2,
ZIK1, DGKE, CDIP1, ZIC5, STIM2, TRIM23, HECW2, ARHGEF12, RPL36A, DCLK3, PLSCR4, CLDN1, FAM124B, PRKAA2, LRP2BP, RBM4, ARHGAP24, ZKSCAN3
